Organism: Homo sapiens
Source: ChEA3 tissue library, skin
Content: genes co-expressed with the factor in samples of this tissue

Co-expressed genes (300):
SESN2, CDK16, CSNK1E, NFKBIL1, MARS1, ZNF768, YARS1, ZNF777, SHMT2, MID1IP1, H1-0, AARS1, ZNF282, LONP1, EMD, SLC1A5, PCK2, EIF4EBP1, ASNS, APH1A, GDI1, GARS1, STRN4, MAZ, TMUB1,
FKBP8, GSK3A, PHGDH, HSF1, ZNF205, TSSK6, RPL29, JOSD1, PPP4C, ATXN7L3, SLC3A2, RPS2, SENP3, RNF187, CHTF8, DLST, CDC42EP1, RPS2P5, RNF40, CDC34, ZNF653, RAD23A, TRIB3, AAMP, PES1,
NFE2L1, TRAF7, EEF2, DVL1, PYGO2, RNF167, TRABD, PPDPF, DDIT4, NELFB, ZNF703, SGTA, CHAC1, MAF1, ZNF598, UBAP1, GNB2, ZNF787, ECI1, RBCK1, CIZ1, SMARCB1, TPD52L2, SZRD1, CEBPG,
VPS37C, AXIN1, LEMD2, SMARCD1, CALM3, SF3A2, PYCR1, ARF5, HIRA, MAP2K2, ZMYND19, CD2BP2, SREBF2, AGAP3, FOXK2, MTA1, HDGF, KCTD17, MGAT4B, RALY, COPE, SLC75A1, PSAT1, STX5, PYCR2,
DAZAP1, CTDNEP1, INO80E, TMED9, STK25, SLC25A6, ATXN2L, MTA2, PRCC, B4GALT2, KLF16, DNAL4, GTF2H4, TMEM129, CARS1, FLII, KLC2, PRR14, NSMF, R3HDM4, ZDHHC18, MRPL37, MLF2, RABL6, INO80B-WBP1,
AC006449.1, AC006449.2, BCL2L1, STK11, LRRC73, GRK6, TLE5, RAB35, YKT6, RAC3, RPSA, UBE2M, RPL8, TADA3, SLC2A4RG, PPP2R5B, BAIAP2L1, BTBD2, EEF1G, DDRGK1, SNRPA, TSPAN17, TMEM250, SCAF1, BAG6,
SGSM3, OTUD5, GNL1, MICALL1, LRRC75B, FAM50A, CAPN1, LMAN2, RPL27A, ELK1, RIC8A, ARL8A, UBE2J2, PACSIN3, CPTP, BTF3, ERF, UBALD1, PRRC2A, GIPC1, BOD1, SSH3, PRKCSH, SND1, RELA,
EPHB4, CSNK1G2, FZR1, TAB1, CRTC2, BCR, GFER, GUK1, PPP1R14B, PI4K2A, VASP, SLC9A1, KCTD5, CSNK1D, TRAF4, SLC25A39, TRIP10, H1-10, BSG, SRC, CNOT12, MTHFD1L, ETNK2, GTPBP2, IRAK1,
EIF2S2, HYOU1, GMDS, WDR5, VARS2, PANX2, DNAJB2, UBE2Z, TMEM63B, TIMM44, PTPA, KIAA1191, RAB1B, PTBP1, RPL11, SMG5, HOMER3, KHSRP, FPGS, SCRIB, PAQR4, SBF1, ZBTB22, TMEM184B, TMEM102,
AHCY, LSM14B, GMEB2, CLSTN1, DUS1L, SHARPIN, VAV2, EFNB1, RPL28, SLC52A2, XBP1, DCAF15, MAPKAPK2, PFN1, MRPS2, ISY1-RAB43, ZNF524, RPS17, PFKL, STUB1, CLPTM1L, MAFG, RNPEP, RP11-723O4.3, HES4,
PHLDA3, RNF126, FBRS, DGKZ, ALDH4A1, SLC38A5, TSSC4, DDX54, BRD2, MAP7D1, XPOT, KHNYN, PTPRU, PWWP2B, RBM42, WBP2, EIF1, PLXNB2, ARHGEF2, CDKN1A, SIGMAR1, SERINC2, STXBP2, PDAP1, NMT1,
ZC3H3, P4HB, ARHGEF18, ARHGDIA, UBA1, CAPNS1, RFNG, PDIA4, RXRB, TFE3, SCYL1, FBXO2, RAB5C, HGS, MOGS, BAK1, GNB1, EIF3F, SLC7A5, U2AF2, GRINA, FBXL19, LBX1, WDR6, RANGAP1

Transcription factor: ATF4 (activating transcription factor 4)
